Disease: short-rib thoracic dysplasia 8 with or without polydactyly
Species: Xenopus tropicalis
Database: Alliance of Genome Resources disease annotations
Description: An asphyxiating thoracic dystrophy that has material basis in compound heterozygous mutation in the WDR60 gene on chromosome 7q36.
Identifier: DOID:0110094
Synonyms: short rib polydactyly syndrome 6; SHORT RIB-POLYDACTYLY SYNDROME, TYPE VI; SRPS6; SRTD8
Parent terms: is a asphyxiating thoracic dystrophy; is a autosomal recessive disease
Evidence codes: IEA electronic annotation

Associated genes (1):
- dync2i1 (dynein 2 intermediate chain 1): implicated via orthology, IEA based on DYNC2I1 (Hsa), wdr-60 (Cel)
